Organism: Mus musculus
Source: miEAA, miRWalk GO mature

microRNAs (5):
mmu-let-7e, mmu-let-7e-5p, mmu-miR-17-5p, mmu-miR-340-5p, mmu-miR-425-5p

microRNA set: GO0042116 macrophage activation
